Organism: Xenopus tropicalis
Source: Alliance of Genome Resources disease annotations
Evidence codes: IEA electronic annotation

Associated genes (5):
- cdkn1a (cyclin-dependent kinase inhibitor 1A): marker via orthology, IEA based on CDKN1A (Hsa)
- hgf (hepatocyte growth factor): marker via orthology, IEA based on HGF (Hsa)
- kdr (kinase insert domain receptor): marker via orthology, IEA based on KDR (Hsa)
- vegfa (vascular endothelial growth factor A): marker via orthology, IEA based on VEGFA (Hsa)
- vegfb (vascular endothelial growth factor B): marker via orthology, IEA based on VEGFA (Hsa)

Disease: inverted papilloma
A mucosal tumor of the urinary bladder or nasal cavity in which proliferating epithelium is invaginated beneath the surface and is more smoothly rounded than in other papillomas. (Stedman, 25th ed)
Identifier: DOID:3179
Synonyms: Inverted Papillomas; squamous cell inverted papilloma
Parent terms: is a papilloma
